Transcription factor: NFE2 (nuclear factor, erythroid 2) (part 4 of 5)
Species: Homo sapiens
Database: TFLink, small- and large-scale evidence

Targets, continued:
GRM1, APOBR, RTKN2, STT3B, MPDU1, DNMT3A, SMN1, ZDHHC3, DEDD, CHORDC1, SLC67A1, CNIH4, SRR, WDR27, PCDH17, RAPGEF3, KIAA0930, COPZ1, CPE, CD81, SSU72, SALL2, KCNJ6, ALG8, LDLRAD3,
ZNF496, FGD4, CHID1, SHB, FKBP8, QSOX2, GLT8D1, FEZF2, GLYATL1, SEMA6B, RIMKLB, SWT1, TTK, TOPORS, IFI27, RGS8, ARHGAP31, DHX16, EIF2B1, ELMO1, CLK3, PCSK6, CARMIL3, MKRN2, CFAP52,
DYNLT2B, LIMD2, SLC9A6, FAM181A, ACSS2, HR, SNRPD2, NCAN, IQSEC1, AKR1D1, CHAT, PPIL4, HLTF, PPEF2, TNFRSF10B, KAT2A, MIF4GD, RFC1, DCTN1, PCMTD1, RGS22, SH2D7, ODF2, SPATA17, SLC30A1,
EGR1, EEF1AKMT2, SMARCC1, CAPN7, GBX1, ITPRIPL2, PCSK9, MRPS30, C1orf74, KIF17, FMNL1, EMID1, MAPK13, FBXO36, RNPEPL1, GM2A, TMEFF2, COL8A2, DUSP1, PAX9, SATB1, ATP6V1G2, IGFBP7, SHANK2, UPK3A,
ARFGAP3, PI4KA, WDR91, LMO7DN, RTL8A, ZNF551, VRK1, KLK10, DOCK3, CCDC186, STRIP2, ZNF81, BLOC1S1, UTS2B, SNURF, PANK3, GSDMA, HOXA11, PHF14, CYTH2, DDX21, SULF2, BATF, EIF4G3, ZNF677,
TEDC2, CDKL5, FIMP1, APOLD1, SRGAP1, GREB1L, ABCC8, LRRC71, SLC39A4, MAB21L3, PSMC5, CLDN7, BAG2, TGFBR2, SACK1D, SLC26A2, ASXL2, FAM161A, UGCG, PCSK2, DPF2, ADCYAP1, PSMB5, ARPC2, RLBP1,
MINK1, RTL8B, IGSF6, PCYT1B, RNASE8, REEP2, ASB4, ERVK3-1, UBTD2, CCDC22, MIA3, GPNMB, ZNF692, KLHDC3, PDK1, GINS2, TRIM16, REST, DHX9, C9orf72, CHMP2B, FAM110A, PLEKHH3, RNMT, ZIC2,
PJA2, TBCB, OGFOD3, HSD17B14, LILRB3, IGLV9-49, PSD4, EPDR1, CUL7, MCPH1, CFAP263, ATP6V1B1, NR1H3, SGK2, FGFBP3, TFAM, ATP6V0E1, MS4A4E, MYO1B, SIRT3, ANKS1A, ARFGEF1, POMP, MANBA, PHF5A,
KIF18B, RPP21, NTF3, GLCE, CCDC171, IPO5, PHAF1, TMED5, CAND2, PEX39, PHLDB1, BRD3OS, ARHGAP44, DPY19L4, MBTD1, DEK, ATMIN, SELENOM, LAPTM5, ELF1, WDR25, STAG1, NASP, CAAP1, UBN2,
GALNT9, CABLES2, RFX7, URM1, ATG13, PPIF, SNX30, MUTYH, ST18, SHPK, COX19, SPRYD7, CSNK1A1, AP2S1, METTL18, HARBI1, GLDN, ZNF34, ASTE1, LYN, SYDE2, B4GALNT3, RBM6, CCNE2, SOAT1,
LRCH1, C1GALT1, TYRP1, TGFBR3L, CHRNA2, SCARB2, TOMM40, TRIM29, FICD, GCHFR, ABHD14A-ACY1, RDH11, UBXN8, GLIPR2, EHD3, C7, NUP88, COX5A, DAGLB, H2BC26, PLSCR3, CCDC25, TIMD4, TBXA2R, RAB2A,
IGHV1-18, TRAV8-6, SLC13A5, PKDCC, EEIG1, C5orf67, COX18, NIBAN2, RAB1B, ACSL3, ADAM15, JUP, HSD17B11, BORCS5, ST8SIA6, KRTCAP2, CCDC9, ATP6V1B2, FRA10AC1, DHX57, RPS9, TIMM21, P4HA3, OGA, FOXL2NB,
HP, DMBX1, NCOA6, OSBPL10, TIMP3, PNPLA1, EIF5B, TCF7L1, SCAF4, SMDT1, ZNF326, MTFR1L, ACOX3, RSPRY1, HLA-DMB, DPPA4, HSH2D, MRPL58, RREB1, DNAJC27, PHF24, TAPBP, KCNN2, SAFB, PEDS1-UBE2V1,
SIAH3, STAT5B, SETD1B, PLS1, AGBL5, KIF12, PI16, TRAV8-4, DNAJC13, TMEM145, U2AF1, CNNM3, SAPCD2, H3C15, EXOC7, TCF7, PPA2, SLF1, MIOS, SMC4, CLBA1, ITCH, NCKAP5L, RASAL1, KCNJ2,
TUBA1A, RPL29, ZNF236, LDHC, CEP104, COG3, ZSCAN26, CCDC140, TPRN, ARHGDIB, ITGAL, RSPH1, NSG1, CSNK1D, NUTM1, SYVN1, GCN1, AGPAT3, CACNA1S, ETFB, CWH43, PPP1R14B, FBXO34, CTCFL, XPC,
KLC3, EGLN1, SH3RF2, LARP4B, SHLD3, RNF187, SLC12A6, DNLZ, ECI1, EVPLL, TIPARP, PRDX1, EPHX2, LYPLA2, GNL2, FMNL3, ZNF572, CHRND, H1-1, PPP6R2, CSF1, UBALD2, UBQLN1, LARP7, TSFM,
NABP1, ZNF335, KCNE1, COL2A1, ARID3A, EFCAB7, MAPK6, ZNF652, C2CD4B, NOX1, TLE1, MRPS2, OPRM1, CELF5, TTC23L, PAPSS1, GIP, GTF2H3, SCARA3, CTSC, EP300, PRRG1, SNX11, ZCWPW1, VPS45,
ZBTB43, SOX6, ERCC3, NDUFS3, LSM14A, TMEM126A, BTF3L4, ZNF688, BZW1, HIPK1, SPSB3, CBR3, ABCB5, PRPF31, FKBP14, NR2C2, TMED1, MCM7, TAS2R14, HERC5, IFFO1, ASB16, OXR1, KIF3C, HNRNPH1,
INO80D, LOC112694756, DAZL, RABEP2, WDR4, PTPN22, TMEM132E, MED11, CBX3, AMD1, PLSCR1, HMX3, HS3ST2, PHF20, GP9, RAB5IF, MICU1, AGMAT, TXNDC12, MEAK7, SLAIN1, TYMP, PNCK, ESRRG, ACAD10,
PHPT1, JMJD6, MAGEH1, IPO7, ASXL1, RENBP, ICMT, AKNAD1, GRM2, GAS2L3, ARHGEF16, B4GALT3, ZFTRAF1, SBF1, ZNF354B, RRAD, BEX3, OSTC, ACVR1, CLDND1, ZFAND2A, TNFRSF14, CHRM3, ZKSCAN3, POU5F1B,
IGBP1, STAT2, LRRC17, TTC8, SLC25A51, CLIP1, TEX13C, ANKRD63, FAM76A, SPATA33, DBN1, VPS25, SLC2A2, GLMP, TJP3, ERP29, TUBGCP3, PSMD6, APCDD1, GOLGA4, ANKRD9, IL9R, NT5C1B, RNASE7, TTC16,
MCCC1, MGP, ALDH6A1, RDH12, PRSS8, FRAS1, CLPSL1, SNPH, CFI, ZNF18, ASL, CUL2, SCUBE1, DDX25, ADAM32, RAB44, SGF29, AP3M1, ENTREP3, ALDH4A1, ZBTB22, EIF4E3, POLA2, STX4, TSTD2,
DUSP21, TNNT2, GSK3A, ZEB2, ARFIP2, OAS2, MYBPC2, METTL1, DFFA, HRAS, PGGHG, STK25, DPEP2, PRELID3A, SPRY3, WNT10B, SUCO, TEX55, KMT5A, DAPP1, DYNLL1, BOP1, CCND1, MIMS2, ALDH1L1,
MAP6D1, SCMH1, SPIN3, TMEM161A, G6PC3, SSRP1, NIBAN3, ZNF319, PDZK1, ITM2B, CFAP74, ACSL6, PIGY, MYO1A, HEXIM2, ILRUN, MSI1, POLR2B, YY1, SYNE2, KHDRBS1, MAML3, NIPSNAP3A, ATRX, C11orf97,
ID1, GDF9, TP53, NCK2, NT5C2, CNP, MMRN1, LRPAP1, ZNF766, HOXD8, SLC6A2, GMPPA, PPARA, PAFAH2, PTGES2, STX3, SHQ1, DUSP15, SPRY4, INSIG1, KIN, PATL2, PHAX, CYP3A5, FUT2,
RNF44, CABP1, AKAP12, GDF15, ARHGEF39, ADGRF3, SNRPE, RP1, KLB, RASL12, EPB41L2, ZNF24, PPID, TIMM44, PDZD8, OR1S1, TSNARE1, IL33R, NUMBL, ABI1, MRPS23, TEAD1, DTD2, RIMOC1, LRRFIP2,
XPO4, PHETA1, ATF7IP, HOXC10, APOL4, DNAJC5, TRIM24, HSD3B7, KCNQ4, MAST3, ANXA6, STK32C, FADD, OR2I1, HIPK3, TMEM185A, TICRR, ADAP1, TRIM50, SLC37A1, ACTR3, COL23A1, ZMYM6, ALG10B, NOL11,
GPN1, NINJ1, ENGASE, RNF25, GRIFIN, DNAJC19, GUCD1, TM2D1, FPGS, YTHDC2, HJURP, DNAH10, SSR1, LCORL, PTPN11, ACBD7, MCC, GAS7, PHTF1, PCNA, AXL, NCAM1, SLC49A3, PDHX, PDIA6,
ZHX3, TRAJ6, CHERP, IGLV1-36, EFCAB12, KAT14, PSMD8, MAS1L, TNFAIP6, STAMBP, NLGN3, ATXN7L2, NRF1, TENT4A, ZNF502, SENP7, EBPL, DMAC2L, UQCC1, SELENOV, HDAC3, PICK1, SLC17A7, HNRNPLL, COL4A5,
EDA, DDX18, CTSV, CIB2, MSH3, CLSTN1, HOXB3, CDK9, TRBJ1-5, AGA, MARCHF7, C22orf46P, ZNF526, GSDMD, C2CD2, PPP1R27, NMRAL1, DSCC1, PSKH2, KYNU, ZNF506, RIOK1, MON1B, OXA1L, SDR42E2,
MLH1, DNAJC17, FPR1, DESI2, MARK3, TRIML1, NPFFR1, DMC1, BCL2L11, ETFRF1, TRIM10, TRMT10A, KRTAP4-9, UXT, SEL1L, POLR1A, PPP2R2C, WDR38, SRGAP2C, GNA12, TRGV5, CBLN3, CARTPT, RDH13, CENPP,
ZMAT4, SPATC1L, PARVB, PHF11, GPC1, TTC12, ALOX5AP, RNF167, CC2D2B, LPCAT2, DNAI4, C20orf203, ITPRID1, ARRDC1, WDR46, EGR4, SLC18B1, MSANTD3, TDRKH, ANXA4, BLOC1S4, TTLL9, PCYOX1L, EIF6, TUBB2A,
PSME3IP1, ARHGEF3, TC2N, SLC22A31, TRAPPC5, PPP1R9B, ATG16L2, SLC38A3, CRTC1, FOXL2, DHX37, FLAD1, SECISBP2, U2AF1L4, CLMP, DUSP12, HARS2, GSDMC, EXT1, RETSAT, RAB11FIP4, KDM3B, KREMEN1, ZFYVE1, GPAA1,
SIGLEC11, ZBBX, PRTN3, RBM44, SP1, AJAP1, BACE2, NBPF3, CPED1, GPR180, NUDT6, CPEB4, IMPA1, N4BP3, COG8, ZC3H4, OR4K5, LEFTY2, ZNF425, GSTA3, ZBTB4, RGS4, SUDS3, NRXN1, PNPLA8,
CSRNP2, DGKZ, GFRA3, RFXANK, HMCES, H2AZ2, ZER1, CAT, EPHA1, IDH3B, DNAJC25, PRP4K, METTL27, STX11, C6orf62, RAB4A, LZTS3, AASDHPPT, ST6GAL1, FERMT1, HYPK, RAE1, DLEU7, FAM78A, GINM1,
CDC37L1, KCNIP1, CEP95, GSE1, CHD4, FANCE, DIS3L2, ATG4C, COMTD1, RBBP4, TOP1, FAM171A2, ALKBH6, LILRA2, PCK1, MGA, C11orf68, PRDM15, KDM2B, SLC26A9, ADGRD1, LYG2, CEND1, IQCH, TRPC3,
RPS6KA4, ATP5PB, CHCT1, PSMG2, PHLDB2, GLB1L2, LTBR, AMBP, PRRG2, SRP54, HSPA4, GH2, RAD9A, PARM1, TDRD7, CDH1, LPIN1, RAB3C, FTH1, SEC23A, RPS19, AURKA, PTCRA, CDCA2, BTN2A1,
SCAND1, SLIT1, ATR, RIGI, RESP18, CPSF1, ARL3, SECISBP2L, RANBP10, CD46, OXSR1, SMARCA2, PGCKA1, IGSF23, CYP4F8, TMPRSS6, RBKS, ATAD3C, PHC3, AQP1, N4BP2L1, GFOD1, MPC2, SDF4, GEMIN8,
CCL4L1, F2RL2, TLCD3B, REPS2, DUSP23, AP1G2, PTGDR, CEP135, RPS24, BET1, CPN2, LANCL1, GGA2, KLHL6, DCC, NDUFV3, EFCAB10, ZNF93, ZNF788P, TMEM132B, DLAT, YIPF7, TMEM67, ZNF267, EP400P1,
SRSF6, RRAGD, SLC25A14, MOSMO, C2, LRRC3, CIAO2B, IST1, ZNF408, BCAP31, FPR2, HVCN1, CPLX4, OAZ2, RBMX2, REM1, SPNS1, ELP3, MR1, PAIP2B, ADAMTSL3, DEFB123, PELI3, TAMM41, CD109,
SDCCAG8, TARS2, ADIPOR2, THOC5, MB, IGLV4-69, MT1G, UBE2O, PIK3C2A, ARMC8, TBPL1, NEURL1, FANCL, OSBPL11, NRL, SIM1, TBL2, ARFRP1, RINT1, SERPINA4, BDNF, ATP10D, PTPN2, WBP2NL, TEAD2,
CFAP100, TRUB2, MARCKSL1, UGDH, CCNJ, ZNF317, SDHB, CABIN1, LRRC20, ETV7, SLC2A13, SPARC, MYH7B, UBA2, PAXBP1, PM20D1, KLF6, PKD2, OR10S1, SDC3, RPLP2, XRN2, MUL1, MASTL, FHL3,
ZSWIM6, INSR, POP7, PIAS3, PNO1, NQO1, HS6ST1, LIPG, CEACAM19, CENPV, CLOCK, BCL7B, BBS10, CCL24, GNAI1, MEIS1, SFRP1, PPP1R16A, ADGRL4, HELZ, ACOT2, CYP2J2, ACY1, DHRS13, ZFP41,
CPLANE1, SACS, SLC4A7, ACADS, SMUG1, GOLGA6A, SLC35H1, CPNE1, PSMD9, AANAT, PRR14, KCNH8, HSPA12A, SYCE2, RAPGEFL1, SLC45A3, RABGEF1, COX14, ZBTB7B, BICD2, KNOP1, TM6SF1, TMEM184C, SMNDC1, TRAPPC10,
POLE, ANXA11, NRBF2, NOC3L, CRIPT, MRPL27, TMEM165, CAPN10, ZAR1L, FOXL1, MLPH, CDK2AP1, FHOD3, GLRX5, KRT86, CENPK, IRX5, CORO1A, HSPA14, CALD1, EFR3B, ABCG4, CLPSL2, ARMC12, IPO4,
C5orf46, C12orf60, MNT, SLIRP-OT1, EFCAB5, UNC13C, SYCP3, DZIP1, H2BC4, WDR18, GPX3, SPAG16, HLA-F, HMX1, ARF1, FAAP20, SLC24A1, HINT1, FOXO1, HSDL2, CMSS1, SPTLC2, PPM1E, CRYM, ZNF286B,
COL4A1, BOLA3, SMC3, ZNF44, CEACAM21, ZAP70, DCAF13, KIF25, EEF1AKMT4, SUCNR1, FHIP2B, LRRIQ3, TMED9, ZBED6, EGFL8, TXNL1, KIAA1328, TAS1R1, TCTN3, KPNA3, APLP2, TTPAL, FBL, RAB38, C8orf58,
UHRF1, NOL6, CAV1, CDKN1A, EPN1, S100A16, CDC42BPB, MSH2, ITIH4, TENT4B, PRR5, ITSN1, RNF40, USP43, SPRR2A, FTCDNL1, RNF6, RRP15, PGBD5, ASPNAT, UGT1A9, CREBZF, KRTAP3-1, STPG1, IWS1,
SLC7A5, NSMAF, GARS1, IRF5, POLR2L, WIPF1, ZAN, RTP5, KRTAP9-2, MILR1, CIZ1, ATXN1L, UNK, BBS4, RDH14, TMEM39B, MDC1, CD101, GPC2, TMEM243, CHSY3, LHFPL6, APC2, SLC15A3, PCNT,
INPP5B, ZNF124, CHIC2, NCR3LG1, SLC25A15, ING1, SLC23A1, ANKRD6, EGFLAM, ERICH1, HIF3A, LRTOMT, CYB5D2, FAM81A, AREL1, CFAP298-TCP10L, OLIG1, ARMC7, GIPC1, TMEM41B, SHC1, PLXND1, SPEN, CD2BP2, TTLL4,
FOXA1, SCIMP, TGM6, TMEM238, BLVRB, MTMR7, RANBP2, CCNB3, DTWD2, UPK1A, SRD5A3, SNX13, SLC25A4, UBQLN2, GEM, NDUFA3, CNTNAP2, SLC41A2, ZNF142, CDC25B, ABCC9, LMAN1, TRBV20OR9-2, CRB2, DMAC2,
ZNF830, DEPDC1, ACBD5, ZSCAN32, ARL14EP, CXCL1, TMEM50A, ADCK1, CES5A, MXRA7, TFRC, CAB39, HACD2, CMTM7, U2SURP, GARIN5A, CCDC152, CCDC88C, OTULINL, YTHDF1, RSU1, GPR183, ZGPAT, COA3, MAPK8IP3,
SYT11, TBX18, NET1, ABCA3, NICN1, ZBTB39, POLG, ITPRIP, TBL1X, C1orf56, GRK1, PCSK1N, ZYG11B, STARD4, NSUN4, QRFP, SYNE1, RARS1, SIGLEC6, EEF1AKMT1, TRMT1L, B3GNT8, RGS20, YPEL5, SUPT6H,
FAM43B, GDF5-AS1, ANKLE1, KRT78, ADGRB3, CYP2R1, NBL1, TRIP6, DEPTOR, CCNI2, CENPX, TAX1BP1, FCGRT, KIAA2013, MRPS27, RELB, SLC35B4, ATRNL1, LOC440313, ARL6IP4, ZBTB41, PLD1, AFG1L, PSMB3, AMIGO1,
N4BP2, SLC9A5, RABL2B, CD6, ATP5PD, TAFA3, PCDH1, NPC1L1, DDX51, AP3B1, COBLL1, FAM167A, LIME1, USP44, CLDN25, RIC8A, CDCA4, CFAP70, CDPF1, DHX29, LAMTOR1, RNF139, FMO5, PLAGL1, GINS3,
PQBP1, MALRD1, ALDH16A1, ZFAND4, TPCN1, HSF1, SHKBP1, COPS4, TSHR, ADGRA1, LONP1, DNPEP, ZCCHC9, ADAMTSL4, SYCP2L, POLR3C, PDZK1IP1, PHC2, PARP14, NHLRC4, SPIN1, AP1S2, FAM47E, PVRIG, SHC3,
RPL15, MRPL11, SLC9D1, MAPK14, COQ9, GBP3, WDPCP, MORN1, BRCA2, PABIR3, APLNR, ABHD15, TMEM213, WDR17, NFATC2IP, FCN1, SPATA13, TMEM91, MAP1LC3B, RPRM, RBM34, GOLGA8A, PRNT, NT5DC3, ANKIB1,
FGFR1, SNAPC5, NPY5R, ZNF175, SPDEF, GRIN2A, FAM13A, TMA7, TMEM191C, TRIO, CEACAM1, RHOQ, FGD2, OTOF, GADD45G, FGF9, ZFYVE16, ARPC1A, MTA1, UBASH3A, PDIK1L, HROB, SINHCAF, DCAF17, RCN1,
PRSS16, MTPN, MFSD11, CCNJL, TFPT, HTR7, ARSA, TREML2, PLEKHA3, POLQ, NAGA, INPP1, HOXA5, CILP2, ERMP1, MRPS12, FAM3B, AASS, TRPC4AP, DNAH6, EPHA6, SYT4, SLC6A3, MAPK1, COMMD3-BMI1,
WASF3, ADAP2, FLOT2, ZNF451, AHI1, EFHD1, CRTC2, NDUFA12, PSMG1, NLRP14, CRYZL1, EAPP, CCDC85B, HAND1, MRC2, HOXB6, NTNG1, CHD1L, KRTDAP, MGLL, SLC26A11, ZNF667, GYPC, CX3CR1, CCP110,
ATG2A, CARM1, CASP8, STX10, GLI3, ZC2HC1C, TAF11L12, POP4, DRC4, PTDSS2, TBX3, UBL3, E2F8, MAFF, KRT10-AS1, RAD17, ORMDL1, CTSF, OR7A5, SELENOF, TPO, DDN, HIP1R, MPHOSPH8, NPB,
QRSL1, TMEM161B, SOWAHD, GSTP1, FLRT3, NLRP6, WIPF2, RAMP1, DTNB, ACADVL, SPN, RASSF5, RHCE, TRAV4, TELO2, EIF3B, ATG101, GPLD1, TBX4, THEM5, IKZF5, TMEM242, ARSK, SNX15, KMT5C,
SLC60A1, STAMBPL1, ZSCAN31, KLF4, C2orf81, DPYSL3, GPER1, TCTA, SMTNL2, PLD5, MED17, DUOX1, BSX, DDHD1, MIER2, IGFBP3, GLS2, STK24, RAPGEF2, PYM1, SNUPN, MCEE, TBC1D16, MOB3C, FEN1,
OSBPL9, ALG10, GPRC5C, CALM3, EIF3A, IFT27, PDGFRA, TRIM27, QRICH1, GART, GMEB2, DORIP1, BBS5, IRX2-DT, FAM237B, MTCL1, PHLPP1, CCND2, MS4A3, CCL3L1, ANKRD39, ABHD11, NDRG1, KAT2B, NVL,
SLC68A1, TMEM108, EPB41, MAML1, EIF4G1, PRDM14, HNRNPA2B1, RASD2, SPCS1, BCAS2, CIC, FAM86C1P, ZNF398, GARIN2, WDR24, PAQR5, HELZ2, FAM120A, DNAAF9, ARHGAP1, LRRC28, GTF2A1, ENPP5, ELL2, CEP131,
DRC11L, EIF1AD, SUGCT, QARS1, SNIP1, MAN1C1, ESX1, FXYD2, HMCN1, HSPBP1, NAA35, RHEBL1, SUSD3, ZNF747, ARHGAP20, DHRSX, CA9, ITGAE, BBOF1, GRSF1, AMPD3, LMO4, TET2, CCDC59, NPHP3,
SP8, LMBRD1, CLCN7, ABCB6, WASF2, BRK1, CNIH3, TRIM46, ZNF273, ASB1, MSMP, AMOTL1, RPS27A, TMPRSS2, TMEM63C, ABAT, CHD8, PIP5K1B, DZANK1, RNF149, SNORC, IGLJ2, GK, CXCL8, NFIX,
IL38, EDEM2, BIVM, GSR, ZBED8, SURF2, TMIGD3, SSB, KRT8, IFIT2, SCG3, ZNF528, WNT2, EIF2AK4, SNX18, CCDC28A-AS1, TLL1, FADS3, RNF121, MEX3D, ZKSCAN7, RGCC, PDPK1, LAMP1, NUCLEOLIN,
GPR42, TBX2, TCF4, UQCRC1, BRCA1, EIF4E1B, ITGA4, JMJD8, ZCCHC8, ALAS2, SSH2, HMGCR, XIAP, BCL9, ERCC8, LRATD2, OGDHL, ADRM1, TRIR, PSMB8, MGRN1, DCAF1, COXFA4L3, NDN, E2F4,
KIF20A, CAMTA2, ULK2, PREX1, PPP2R5B, AP1M1, TF, DKC1, WDR55, ITGB8, CACHD1, CEP83, CENPE, MED1, FFAR2, ETF1, DIXDC1, PRMT3, CXorf65, ZNF234, OR2AG2, TICAM1, GABRB1, SERHL2, METTL15,
SWI5, CRIM1, MYO5A, MATCAP2, MMS22L, RPS6KB1, PLOD1, GRK5, ZNF28, PKN2, EHHADH, IGLV1-51, MTIF2, SLC38A10, CSH2, TFCP2, SAMTOR, EIF2B4, WAPL, COL22A1, RPL34, SPPL2B, ISLR2, TMEM14A, KRT9,
DUSP28, MRPL57, CRLS1, INPP4A, MLC1, KRT36, CRTAP, ABHD8, USO1, ATG3, GPAM, PSAP, FGL2, AADACL3, LMF1, ARRDC4, STOML1, VRK3, NDUFC2, UBR2, PRCP, ACAA1, SLAMF7, MAL2, FGGY,
PLCG2, HIRA, GMPS, ZDHHC21, ATAD3A, ZDHHC12, SLC23A3, NSD3, TSPAN18, ZFP90, PPWD1, FAM184A, DYNLT4, CATIP, ZNF697, H2AC11, CAMKMT, FAM91A1, NDUFA11, PEX5L, ZDHHC11, CD276, RRP36, ALG11, SLC22A13,
RDH5, EPS8L3, CAD, ZNF207, ARHGEF18, RABL3, CRISP3, AGO2, PGAP3, GGPS1, CEP295, CALR3, RNH1, MAOA, TNNC1, CYP39A1, ANAPC13, STC2, CSNK2A2, TAAR5, SERINC1, GNAT1, ZNF710, MRPS18C, TRAF3IP2,
ZNF493, NSFL1C, IGLV2-33, ISG15, IL21R, SFRP4, DCSTAMP, GHITM, ARHGAP28, DNAJC11, LRAT, CNNM2, ST6GALNAC4, STX1B, SMOX, HPGDS, SLC7A6, DOHH, PFKL, REEP6, DNASE1L2, PPM1H, CCDC38, RIBC1, CARMIL1,
SHH, METTL9, COASY, NIPSNAP2, SERPINB11, RIPK2, CH25H, LRRN4, SEPTIN11, STAU2, MOK, ZNF462, CCDC183, CEP19, TRPM3, BICRAL, ANAPC1, SCGB1C1, MED8, RABGAP1L, LRFN4, AFDN, DAAM2, EIF3L, GPM6B,
NANOS3, LZTR1, KIF5C, SMPDL3A, NEDD4L, TMEM222, KMO, TNFRSF12A, SYNJ2, LIMA1, ZW10, INTS15, ATRN, NSUN2, TMEM11, WDR6, ANP32E, SRF, TATDN2, ACRBP, CHD2, OPRD1, PLXDC1, FAM24B, HSPA8,
MYO18A, CDON, PRSS46P, UBE2A, LRRC45, C1QTNF6, TBC1D24, MFNG, PLK4, NID2, ECE2, P2RX4, ISM2, CTTNBP2, SNRPG, DAP, TLCD4, RAD21, ZNF444, GPHRB, SSR3, CELSR2, SETX, CHN2, VIPAS39,
BTBD10, SLF2, SKIL, PBX1, COMMD8, TSLIG3A, LPCAT3, TM9SF1, CNRIP1, LIMD1, MPC1L, WFDC1, APTX, GTF3C1, GALNT7, RBM47, SNRNP70, UBE2L5, MAS1, C2orf76, NAGK, BCKDHA, PRRT3, ZFYVE28, MEAF6,
GATA6, LTN1, RHBDF2, GFER, FLT3LG, ASAP1, ZNF626, SLC34A1, MAPRE1, DSPP, CIITA, DERPC, BMP3, CCDC71, CORO2A, C6orf58, TMEM38A, SNRPB2, BIN3, ATG4D, ABCA5, EARS2, LENEP, RMP64, IPCEF1,
ROR2, TBC1D8, WRNIP1, PPP1R14A, GABARAPL1, DRD4, GORAB, SLC29A4, TMEM109, VGLL4, CDHR2, TMT1B, VAV2, KIF9, SOFU1, IKZF1, TRAF3, OOSP2, YES1, LDLRAD2, SFI1, DPYSL4, YBEY, CDC42SE1, BORCS7,
MYOM2, TK2, VPS9D1, ARMC6, NTM, ERG, KRTAP21-3, CCDC40, OPN4, RFT1, NLRP2, MED26, PLCH2, IPO13, CCDC43, NXPE3, FASTKD4, ALKBH3, RSBN1L, ERC2, EML5, ADAM23, LCOR, ITLN1, RUSF1,
TMEM127, FST, BAZ1A, ZNF25, FASN, CIAPIN1, AMPD2, RFX1, UBE2D4, RBM3, ARHGEF37, SPATA24, ZNF91, PRPF6, FAIM2, PTK2B, TMEM168, LY6L, SMURF1, VPS33B, SCAMP4, ZNF786, BAALC, ACADL, SLC5A2,
TRDMT1, NAALADL1, VSNL1, DRC2, ZNF559, LEO1, SELENOS, MTFR1, CMIP, IFNGR1, NMBR, TDRD10, ZNF831, TP53BP2, FOXJ1, SLC66A2, PCOLCE2, FBXW9, BARX1, ABCB10, ZNF544, COL6A2, C10orf67, C8G, IGLV3-9,
KLK2, GOLGA1, CKAP5, FN3KRP, MNS1, QSER1, TPX2, TFF3, PUS3, SLC27A1, S1PR3, FOXJ2, TMCO4, FBXO8, ATP2B4, ALPK3, HCN2, CRTC3, GPA33, RAB33B, PTTG1IP, FCRLB, TCEANC2, ADAM17, HEXD,
SPART, OAZ1, TRAC, SFXN1, SNX1, MARF1, SLC60A2, PSTPIP2, BLACE, PCED1B, WDR43, BCL11A, BNIP2, STX16-NPEPL1, TMEM170A, ZIC1, TARBP1, TSLP, RFX3, LXN, ASAH1, POGLUT1, CRCP, SARS1, CXXC5,
TBC1D31, RETREG2, USP14, POLR1B, MTRES1, GET4, NUP107, GATAD1, INIP, TRNT1, ARL4C, ZNF568, HPDL, CAMK2N2, NUP62CL, TMEM233, TM7SF2, FCN3, NUP205, C19orf25, ZDHHC15, DNM1L, KCNH1, DDRGK1, BTN3A1,
FOXN4, CNOT9, MRPL43, MRPS28, KCTD18, DENND1A, LRP5L, WDR89, MSL1, AACS, NDST1, MTFMT, CLPTM1, SHISAL2A, MVB12B, FBXL17, ABHD1, SH3GLB2, HBP1, CYP1B1, GALM, ZBTB18, ZNF180, GPI, HACD4,
CTDNEP1, SENP6, OSTM1, GTF3C6, EREG, PTPRF, ZUP1, NLE1, RASGEF1C, HYAL2, TRIM16L, SELENBP1, BCORL1, HM13, FOXE1, TPK1, SLC16A6, AFG3L2, LPAR1, CORO7, SIRPA, RBP4, SPIRE1, HSF2BP, CPD,
ZFYVE27, ZNF268, IQGAP1, RPAP3, VAMP3, CAPN14, CALHM6, SPI1, EMG1, CD55, ST6GALNAC3, IRAK3, HYAL1, BRWD3, ELOVL1, METRNL, ACTR3B, CEP250, GEN1, SULT1A1, USP31, CNOT6L, C22orf39, BAG3, PLCB1,
PRKCZ, HLF, ZNF558, FBXO28, PIPOX, SYNRG, BET1L, RAC2, USP39, MESD, APP, MRPS15, ASH2L, VPS4A, ARHGEF25, REXO1, WDTC1, BUB1, GDAP2, HES5, APOBEC3D, RAVER1, KIAA1549, NDUFA7, INTU,
ZDHHC4, CGB7, DDX55, MTF2, REG4, KCNJ10, SYN1, GRK4, DDX1, HEPN1, PIK3R1, RAB21, NDUFB10, TIRAP, LRRD1, IFT57, RAVER2, SFPQ, MLIP, RGS17, ASH1L, PAF1, HPCAL1, DCBLD1, NANS,
SYTL3, SGK1, MFSD2B, BAIAP3, PGLYRP1, SOS1, SIGIRR, CCDC33, TOM1L1, PPP4R2, PDGFA, ZNF800, PNRC2, PEX26, GPR27, MTX2, TRBV14, RGL3, MZT1, RNF216, TMEM254, TIGAR, CSTPP1, DRD3, ELAPOR1,
SEC24D, PRPF40A, WFS1, EIF4B, ODR4, OTUD1, SRD5A1, PLK2, SNX17, SNRNP200, TMEM181, ORC6, IL5, SLC25A45, ATP5PF, POLR2J3, CAPZB, SFT2D2, SCAMP3, CEP152, EIF2S3B, DYSF, WDR20, SLFN12, MUC16,
ELP5, RELA, SPSB1, CD99, TESK2, COMMD7, KNDC1, BOC, ABHD18, ZBTB7C, CCDC80, HSBP1, TBC1D19, MIS18A, ENDOD1, PTRH1, AHSA1, MAN1A2, SOCS7, CEBPB, EXOSC5, TTC1, MROH2B, HES2, UBE2Q1,
HEMK2, CRYBB3, KLF10, FSTL3, C6orf47, TP53INP1, ZNF418, TADA2B, COX10, WDR87, DNAJC4, ME1, GTF2IRD2B, SPACA5, PRRT4, DNAL4, SLC35D1, CRISPLD2, KCTD21, SLC6A13, LSG1, PCM1, NUCB2, ZNF511, DUSP5,
POMGNT2, ITPR2, DYNC1LI2, ZNF22, TSPAN13, TCN2, CLEC2L, ZNF3, PRICKLE1, RCL1, OSBPL2, LOXL2, CCDC137, THPO, LRRC8E, NDUFB6, ELN, CSF1R, DCT, FAM110B, GATAD2A, KLHL23, IFNGR2, UBE2E1, SPG7,
NBPF12, INTS3, ATP5F1C, ZNF346, EPS15, KCTD20, AKAP17A, IZUMO1, HNRNPA0, RUFY2, PARP10, TASP1, SERAC1, MUCL3, MANEAL, FLT1, LRCH3, SLC8A3, INVS, OBSCN, TP53RK, RNF43, TFEC, ZSCAN5B, MLF2,
ECPAS, ZMYND15, DNAJC2, TRAV41, GADD45B, C11orf21, ZNF343, TAX1BP3, CRACR2A, NKPD1, PPP2R1A, ESCO1, FIG4, APAF1, ERICH6, NFU1, CHMP2A, OTUD5, MYLK4, CC2D1B, UBE2L3, H2BC18, BCL10, CMTR1, C3orf62,
PARVG, KCTD17, NUDT10, NTMT1, ANK2, HAUS8, DENND6B, POLL, RBFOX2, OGFRL1, SLC35A2, FAM174A, PNMA1, FOXA3, CKM, HBE1, HACL2, EPHB1, TRPS1, ACTG2, COX16, UGGT1, PAN2, GPC4, TRBJ2-2P,
IFNL1, TMEM9, OPTN, RUNDC3A, ZNF555, NRIP2, ATAT1, CCN6, LYSMD3, FOXB2, CPLX3, CLDN4, LCT, SLC31A2, EPCIP, XPO1, OR6J1, MNAT1, ELOVL7, THOC3, TTLL3, TFPI, NPTXR, ADAM30, DNHD1,
TUFT1, ALG6, C19orf44, AGBL3, WNK3, CENPW, CDC40, PEX6, STK36, TGFB1, NAA50, GSTM2, SFTPA2, AHCTF1, CEMIP2, ZNF619, UCN2, CSDE1, PPM1F, FBXL6, FAM229B, CENPL, GRHL1, EIF2AK2, ZNF275,
RRP7A, GTPBP2, AHSP, TPT1, SH2D4A, ANTXR2, ALKBH1, TPST1, GAPVD1, SDR39U1, PDRG1, SVIP, COL4A2, ULBP2, IFT54, CXCR2, KLHL28, CIB1, DYNC1I1, ACSF3, UQCC4, NAV1, STYK1, POMK, STIM1,
MRPL33, FIS1, OSBPL5, OFD1, RAB27A, PPP1R7, MTNAP1, U2AF2, RPL24, PLBD2, TRNAU1AP, DHRS7B, DHX8, OTUD7B, TRAPPC2B, MATN4, PML, SUSD4, WDR7, LUZP1, FAM156A, EWSR1, WDR88, CCDC141, SGO2,
RAB18, SHOC2, GJC1, PSMB9, SCLT1, SSX2IP, TYMS, TSC22D1, ZNF121, MYO1C, DDI2, DPP10, ZNF468, SYNGR1, ZBTB40, TMEM120A, RASL10B, IPMK, TNXB, IGLV1-47, RNF126, GUCY2D, ANKRD36, TMEM105, HDX,
KLF8, MTERF2, GDPD4, POU4F2, B3GLCT, ELAVL2, RPL6, BFSP2, BCL2L2, ROBO2, PEX1, GIGYF2, VPS37C, MAGT1, ZNF200, TSG101, NIPAL3, ACOT7, UNC50, LGALS3BP, GRID2IP, ZNF177, ZNF287, DIPK2A, NINJ2,
PCDHB5, ETV5, SCUBE3, GFI1B, ZNF730, ZSWIM8, GALNT11, PITPNM3, RER1, PALD1, GARNL3, SNX20, KIF11, GCSAM, SIRT5, FMC1, ALKBH2, CTNNBIP1, MRPL45, ID2, MAP2K2, RAC3, GID4, ITIH5, TANGO6,
LYRM1, MCIDAS, GDPD5, FBXW11, TDRD5, ZNF397, MTREX, TMC7, GALNT6, RASD1, FANCM, ACSM1, SEC14L4, SIDT2, PTH1R, EFCAB11, HTR2A, FDXACB1, B3GNT5, FASTK, SELENOP, NBPF9, DHTKD1, NAV2, FAM120AOS,
MRPS34, GPATCH8, FAT2, ADIPOR1, AFF1, HNRNPR, INMT, DHRS4, SETDB2, PPP1R18, PTP4A1, DPM1, LIMK2, RNPEP, MDK, ANO1, ZNF423, MBD1, PYGO1, PRR9, TAP1, PTPRK, DPY30, WDR83, IGDCC4,
USP21, IL17RA, IL12B, OXNAD1, CDK13, RBM18, YKT6, RAP1GAP2, CCDC88B, MRTO4, KRT7, CCDC24, CHAC1, SPRR1A, MUS81, TCN1, AFAP1L2, PLXNA4, SFTA2, RNF115, TPD52, TRH, MBIP, DENND4B, EIF1AX,
SRSF3, SQSTM1, ACADSB, OTP, PITPNC1, ZNF681, MLH3, UBXN6, HLA-DMA, VNN3P, MARK2, PIM1, MT-ND1, TOP1MT, SETD2, E2F1, IGF1R, ERCC6, MEX3A, YBX1, CLDN20, CEP170, EEFSEC, KCNS2, AP3D1,
HHAT, STXBP2, MSLN, NCSTN, LAMP2, NAT10, ECHS1, SCAF11, SLC35G1, ZNF843, TNFRSF1B, MAN2A1, SEMA4B, RBM27, CIP2A, PKD2L2, TRAPPC6B, TYRO3, FEM1A, RAB22A, KCNIP4, TLK1, TENT2, SYT7, NSMCE2,
LRWD1, OR6B2, FAM180A, CCL27, ZNF518A, ETNK1, UPF2, ZNF138, KDELR3, TSLIG3C, CDC37, CDC5L, MEIKIN, UBA52, KXD1, LSM11, ST3GAL1, MARVELD1, DUS4L, MRPL50, COL14A1, NIPSNAP1, ALAS1, DENND4C, SYT16,
SVBP, RAG2, TMEM121B, ACTN4, CCDC106, RBM12, CCDC97, ZBTB42, FBXL16, ZNF211, ARHGAP18, LIN54, PASK, TVP23C, EFCC1, LDB2, CIART, CCDC78, PHYHIPL, RAD21L1, CLK2, CACNB3, TP53I11, APOM, CCDC77,
DIP2A, UNC93B1, VAMP4, HSPA2, CEP350, CPOX, CXCL11, MTA3, ZFAND3, SLC9C1, ACTL8, GGNBP2, FOXD3, NT5C1A, IFITM2, H2AX, EXOC3L4, SOS2, AEBP1, ZFP28, MYRF, PDP2, PSIP1, CITED2, SIM2,
ADAD2, CTSL, WDR47, OSBPL6, ZNF618, CENPQ, CIMIP6, DOP1B, TMEM130, TMEM266, GLIPR1L2, GVQW3, GTF2E1, BBS7, TUBB6, HK2, RNF26, TUBB3, CCBE1, APEH, CHGA, SCRIB, SRCAP, NSMF, C1QL2,
GLO1, SKIC3, FHDC1, GSTZ1, KLRG2, TRAV2, DDX60L, ZFP36L2, G6PD, RAB5B, WDR35, BLOC1S2, MIPEP, PYROXD1, TTC28, ZNF791, FZD2, MRPS31, CYTH3, RAPGEF4, SLC9B2, SSC5D, SPRR2D, FAM177B, EPN2,
ATP6V1A, MFSD12, SNRPB, NECAP1, ZNF524, CFL2, CUEDC2, TGFB3, KIF1B, SLC26A5, P3H2, AK3, ITGA7, GLIS1, LRRC47, HENMT1, LRRFIP1, YTHDF2, PRR5-ARHGAP8, ANKRD12, DPM3, CCSER2, CBX4, DNAAF1, TMEM256-PLSCR3,
SYT17, SAP30L, ELFN1, KCNA7, DRC8, CXorf66, ZNF778, ZNF658, PIWIL1, GEMIN7, AZU1, PLEKHG1, NRBP2, UBE2V1, TADA1, MAP3K3, RGS12, SATL1, GRK3, RPLP1, CD300LF, PAPLN, RBM5, EXT2, ADGRE5,
ZNF143, PKNOX1, PNPLA2, ZC3H11A, RPL18A, FARSA, KRR1, FOXRED2, KLC1, RORA, CDK10, IP6K1, SPINDOC, ATP6V1C2, MAGI3, PHLDA2, FAM241B, ACVRL1, CLASP2, ZNF584, ZNF514, APBA2, RNF207, RNF141, POLD3,
ZNF600, WDFY2, ZNF334, IGSF3, C9orf78, SDHD, ANAPC4, VIL1, COL6A1, S100B, EXOSC7, CINP, GABRR3, BFSP1, UBL4A, ALG9, NUDT19, DCXR, PPL, KLHL40, PHF6, OR2AT4, MAGOHB, PGA3, AKAIN1,
GLRX, ZBTB32, SEMA4G, IGFLR1, RALGAPA1, GIMAP2, HSP90AB1, AVIL, NDUFB9, C18orf32, CHEK2, DAB2IP, THAP7, AMDHD1, TAGAP, RPS19BP1, SMAD4, IGLV3-22, ZNF726, SRPRA, EDEM3, PSMD3, GTPBP10, ZNF695, RPL7L1
